Gene set: PMC2832838__F1
Species: Homo sapiens
Database: Harmonizome dataset PFOCR Pathway Figure Associations 2023
Description: CONVERTING HUMAN PLURIPOTENT STEM CELLS INTO BETA CELLS: RECENT ADVANCES AND FUTURE CHALLENGES (Pathway Figure Optical Character Recognition, )
Study: PMC2832838
Link: https://pfocr.wikipathways.org/figures/PMC2832838__F1.html
Set type: pathway

Genes (11):
CXCR4, EGF, FOXA2, HNF4A, MAFA, NANOG, NKX6-1, NODAL, PDX1, SOX17, SOX9
